GO term: structural molecule activity
Species: Candida tropicalis MYA-3404
Database: Gene Ontology annotations
Description: The action of a molecule that contributes to the structural integrity of a complex.
Identifier: GO:0005198
Parent terms: is a molecular_function
Child terms with annotated genes: structural constituent of ribosome (90); structural constituent of cell wall (2); structural constituent of cytoskeleton (2); structural constituent of nuclear pore (2)
Aspect: molecular function
Evidence codes: IEA electronic annotation

Genes annotated directly: enables, IEA (12):
- CHC1 (clathrin heavy chain)
- CLC1 (Clc1p)
- CTRG_02141 (coatomer subunit alpha)
- CTRG_05230 (coatomer subunit epsilon)
- ISA1 (Fe-binding Fe/S cluster assembly protein)
- ISA2 (Isa2p)
- PGA63 (Pga63p)
- SEC21 (coatomer subunit gamma)
- SEC26 (coatomer subunit beta)
- SEC27 (coatomer subunit beta')
- TUB1 (alpha-tubulin)
- TUB2 (beta-1 tubulin)

Further genes annotated to more specific terms (94):
- CIC1 (Cic1p)
- CTRG_00104 (mitochondrial 37S ribosomal protein uS17m)
- CTRG_00419 (mitochondrial 54S ribosomal protein bL32m)
- CTRG_00470 (mitochondrial 54S ribosomal protein uL22m)
- CTRG_00804 (mitochondrial 37S ribosomal protein bS21m)
- CTRG_00948 (mitochondrial 37S ribosomal protein uS15m)
- CTRG_01025 (mitochondrial 54S ribosomal protein uL3m)
- CTRG_01166 (mitochondrial 54S ribosomal protein uL16m)
- CTRG_01376 (mitochondrial 37S ribosomal protein MRPS8)
- CTRG_01448 (mitochondrial 54S ribosomal protein bL28m)
- CTRG_01463 (60S ribosomal protein eL31)
- CTRG_01616 (uncharacterized protein)
- CTRG_01707 (mitochondrial 54S ribosomal protein uL5m)
- CTRG_01738 (mitochondrial 54S ribosomal protein bL12m)
- CTRG_02237 (mitochondrial 54S ribosomal protein bL33m)
- CTRG_02654 (mitochondrial 37S ribosomal protein uS19m)
- CTRG_02731 (mitochondrial 37S ribosomal protein uS2m)
- CTRG_02893 (mitochondrial 37S ribosomal protein YmS18)
- CTRG_03053 (mitochondrial 54S ribosomal protein uL29m)
- CTRG_03076 (mitochondrial 37S ribosomal protein uS13m)
- CTRG_03083 (40S ribosomal protein uS14)
- CTRG_03254 (mitochondrial 37S ribosomal protein mS23)
- CTRG_03301 (mitochondrial 37S ribosomal protein uS5m)
- CTRG_04270 (mitochondrial 37S ribosomal protein uS12m)
- CTRG_04455 (mitochondrial 54S ribosomal protein uL13m)
- CTRG_04487 (mitochondrial 54S ribosomal protein bL36m)
- CTRG_04574 (40S ribosomal uS8 domain-containing protein)
- CTRG_04721 (mitochondrial 37S ribosomal protein bS18m)
- CTRG_04812 (uncharacterized protein)
- CTRG_04883 (mitochondrial 37S ribosomal protein bS16m)
- CTRG_05235 (mitochondrial 54S ribosomal protein uL14m)
- CTRG_05254 (mitochondrial 54S ribosomal protein bL34m)
- CTRG_05603 (mitochondrial 37S ribosomal protein uS10m)
- CTRG_06131 (mitochondrial 37S ribosomal protein uS7m)
- CTRG_06189 (mitochondrial 54S ribosomal protein uL2m)
- IMG2 (mitochondrial 54S ribosomal protein mL49)
- MRP17 (mitochondrial 37S ribosomal protein bS6m)
- MRP2 (mitochondrial 37S ribosomal protein uS14m)
- MRP20 (mitochondrial 54S ribosomal protein uL23m)
- MRP7 (mitochondrial 54S ribosomal protein bL27m)
- MRPL10 (mitochondrial 54S ribosomal protein uL15m)
- MRPL19 (mitochondrial 54S ribosomal protein uL11m)
- MRPL33 (mitochondrial 54S ribosomal protein uL30m)
- MRPL6 (mitochondrial 54S ribosomal protein uL6m)
- MRPL8 (mitochondrial 54S ribosomal protein bL17m)
- MRPS9 (mitochondrial 37S ribosomal protein uS9m)
- NSP1 (FG-nucleoporin)
- PIR1 (beta-1,3-glucan linked protein)
- RBR2 (putative lipase)
- RPL10 (60S ribosomal protein uL16)
- RPL10A (60S ribosomal protein uL1)
- RPL11 (60S ribosomal protein uL5)
- RPL12 (60S ribosomal protein uL11)
- RPL13 (60S ribosomal protein eL13)
- RPL15A (60S ribosomal protein eL15)
- RPL16A (60S ribosomal protein uL13)
- RPL17B (60S ribosomal protein uL22)
- RPL18 (60S ribosomal protein eL18)
- RPL19A (60S ribosomal protein eL19)
- RPL20B (60S ribosomal protein eL20)
- RPL21A (60S ribosomal protein eL21)
- RPL23A (60S ribosomal protein uL14)
- RPL27A (60S ribosomal protein eL27)
- RPL28 (60S ribosomal protein uL15)
- RPL29 (60S ribosomal protein eL29)
- RPL3 (60S ribosomal protein uL3)
- RPL38 (60S ribosomal protein eL38)
- RPL40B (Rpl40bp)
- RPL4B (60S ribosomal protein uL4)
- RPL5 (60S ribosomal protein uL18)
- RPL9B (60S ribosomal protein uL6)
- RPP0 (60S ribosomal protein uL10)
- RPP1A (ribosomal protein P1)
- RPP1B (ribosomal protein P1 beta)
- RPP2B (ribosomal protein P2)
- RPS1 (40S ribosomal protein eS1)
- RPS12 (40S ribosomal protein eS12)
- RPS14B (40S ribosomal protein uS11)
- RPS15 (40S ribosomal protein uS19)
- RPS18 (40S ribosomal protein uS13)
- RPS20 (40S ribosomal protein uS10)
- RPS22A (40S ribosomal protein uS8)
- RPS23A (40S ribosomal protein uS12)
- RPS26A (40S ribosomal protein eS26)
- RPS27 (40S ribosomal eS27 domain-containing protein)
- RPS27A (40S ribosomal protein eS27)
- RPS3 (40S ribosomal protein uS3)
- RPS42 (40S ribosomal protein eS4)
- RPS5 (40S ribosomal protein uS7)
- RPS6A (40S ribosomal protein eS6)
- RPS7A (40S ribosomal protein eS7)
- RPS8A (40S ribosomal protein eS8)
- UBI3 (ubiquitin-ribosomal 40S subunit protein S31 fusion protein)
- YML6 (mitochondrial 54S ribosomal protein uL4m)
